# increased somite number

Organism: Mus musculus
Source: Mouse Genome Informatics, Mammalian Phenotype annotations of single-gene genotypes

increase in the average number of somites formed relative to littermates or other controls

Genes whose perturbation gives this phenotype (3):
- Ldb1 (LIM domain binding 1): Ldb1<tm1Lmgd>/Ldb1<tm1Lmgd> PMID:12490556
- Plpp3 (phospholipid phosphatase 3): Plpp3<tm1Stw>/Plpp3<tm1Stw> PMID:12925589
- Tcf7l1 (transcription factor 7 like 1 (T cell specific, HMG box)): Tcf7l1<tm2Efu>/Tcf7l1<tm2Efu> PMID:14668413

Identifier: MP:0012181
Synonyms: additional somite row(s); extra somite row(s); supernumerary somites
Parent terms: is a abnormal somite development
